Phosphotransferase/anion transporter
Homo sapiens, Harmonizome dataset InterPro Predicted Protein Domain Annotations

Link: https://www.ebi.ac.uk/interpro/entry/IPR016152
Set type: protein domain
Association: protein-protein domain associations by sequence similarity to domain signatures
Measurement: association by computational motif search

Genes (10):
SLC4A2, SLC4A5, SLC4A1, SLC4A8, SLC4A7, SLC4A9, SLC4A11, SLC4A4, SLC4A3, SLC4A10
